Organism: Rattus norvegicus
Source: Gene Ontology annotations
Aspect: biological process
Evidence codes: ISO sequence orthology

Genes annotated directly (1):
- Pfkm (phosphofructokinase, muscle): acts upstream of or within, ISO

GO term: glycolysis from storage polysaccharide through glucose-1-phosphate
The chemical reactions and pathways resulting in the breakdown of a storage polysaccharide into pyruvate through a glucose-1-phosphate intermediate, with the concomitant production of a small amount of ATP and the reduction of NAD to NADH.
Identifier: GO:0093001
Parent terms: is a polysaccharide catabolic process; is a glycolytic process through glucose-1-phosphate
